Organism: Mus musculus
Source: CellMarker 2.0
Tissue: Kidney
Condition: normal

Marker genes (1):
- Pax2 (paired box 2): experiment (PMID 31776328)

Cell type: Renal progenitor cell, Kidney
Cell Ontology: CL:0002672
Papers: Graft immaturity and safety concerns in transplanted human kidney organoids. Experimental & molecular medicine 2019 (PMID 31776328)
